# calcium ion binding

Organism: Mus musculus
Source: miEAA, miRPathDB GO Molecular function mature

microRNAs (4):
- mmu-miR-151-5p
- mmu-miR-1904
- mmu-miR-1905
- mmu-miR-501-5p
